nucleolar ribonuclease P complex
Candida parapsilosis CDC317, Gene Ontology annotations

A ribonuclease P complex located in the nucleolus of a eukaryotic cell, where it catalyzes the 5' endonucleolytic cleavage of precursor tRNAs to yield mature tRNAs. Eukaryotic nucleolar ribonuclease P complexes generally contain a single RNA molecule that is necessary but not sufficient for catalysis, and several protein molecules.

Identifier: GO:0005655
Synonyms: nucleolar RNase P complex
Parent terms: is a multimeric ribonuclease P complex; is a nuclear protein-containing complex; part of nucleolus
Aspect: cellular component
Evidence codes: IEA electronic annotation

Genes annotated directly (1):
- CPAR2_201750 (uncharacterized protein): part of, IEA
